Organism: Mus musculus
Source: Enrichr library MGI Mammalian Phenotype Level 4 2024
Set type: genes associated with a phenotype
Resource: http://www.informatics.jax.org/

Genes (15):
Creb3l2, Fgf23, Fgfr3, Gdf5, Gli2, GULOP, Irs1, Msx2, Nlrp3, Prg4, Pthlh, Sik3, Tbx15, Xylt1, Zfhx4

Gene set: Decreased Chondrocyte Number MP:0000167
